Gene set: IPO7
Species: Homo sapiens
Database: Harmonizome dataset Pathway Commons Protein-Protein Interactions
Description: importin 7. The importin-alpha/beta complex and the GTPase Ran mediate nuclear import of proteins with a classical nuclear localization signal. The protein encoded by this gene is a member of a class of approximately 20 potential Ran targets that share a sequence motif related to the Ran-binding site of importin-beta. Similar to importin-beta, this protein prevents the activation of Ran's GTPase by RanGAP1 and inhibits nucleotide exchange on RanGTP, and also binds directly to nuclear pore complexes where it competes for binding sites with importin-beta and transportin. This protein has a Ran-dependent transport cycle and it can cross the nuclear envelope rapidly and in both directions. At least four importin beta-like transport receptors, namely importin beta itself, transportin, RanBP5 and RanBP7, directly bind and import ribosomal proteins. [provided by RefSeq, Jul 2008] (NCBI Entrez Gene Database, 10527)
Link: http://www.ncbi.nlm.nih.gov/gene/10527
Set type: interacting protein
Association: protein-protein associations from low-throughput or high-throughput protein-protein interaction data
Measurement: association by data aggregation

Genes (1886):
AAK1, AARS1, AASS, ABAT, ABCB7, ABCD1, ABCD3, ABCE1, ABCF1, ABCF3, ABLIM1, ABLIM3, ABO, ACAA1, ACACA, ACAD9, ACAT1, ACLY, ACO2, ACOT8, ACOX1, ACP1, ACSL1, ACSL3, ACSL4,
ACSM3, ACTB, ACTC1, ACTG1, ACTG2, ACTL6A, ACTN1, ACTN2, ACTN3, ACTN4, ACTR1A, ACTR2, ACTR3, ADAMTSL4, ADK, ADNP, ADRM1, AFG2A, AFG3L2, AGFG1, AGK, AGPAT5, AGPS, AGRN, AHCY,
AHCYL1, AHCYL2, AHNAK, AIFM1, AIMP1, AIMP2, AIRE, AK2, AKAP8, AKAP8L, AKR7A2, ALAD, ALB, ALDH18A1, ALDH1B1, ALDH1L2, ALDH2, ALDH3A2, ALDOA, ALDOC, ALG1, ALYREF, ANAPC1, ANAPC2, ANAPC7,
ANKHD1, ANKRD17, ANKRD28, ANKRD52, ANLN, ANP32A, ANP32B, ANXA1, ANXA11, ANXA2, ANXA6, ANXA7, AP1B1, AP1G1, AP2A1, AP2B1, AP2M1, AP2S1, AP3B1, AP3D1, AP3S1, APEH, APEX1, APMAP, APOB,
APOE, APRT, ARCN1, ARF1, ARF4, ARF5, ARFGEF1, ARFGEF2, ARFIP1, ARG1, ARGLU1, ARHGAP1, ARHGAP4, ARHGEF1, ARHGEF2, ARHGEF7, ARID1A, ARL1, ARL2, ARL8B, ARPC1A, ARPC2, ARPC3, ARPC4, ARPC5,
ASAH1, ASNS, ASPH, ASPRV1, ASS1, ATAD1, ATAD3A, ATAD3B, ATAD3C, ATG7, ATIC, ATL3, ATP1A1, ATP1A2, ATP1A3, ATP1A4, ATP1B3, ATP2A1, ATP2A2, ATP2A3, ATP2B1, ATP2B2, ATP2B3, ATP2B4, ATP4A,
ATP5F1A, ATP5F1B, ATP5F1C, ATP5ME, ATP5MF, ATP5MK, ATP5PB, ATP5PO, ATP6V1A, ATP6V1B2, ATP6V1H, ATR, ATXN10, ATXN2L, AUP1, AURKA, AURKB, AZI2, B3GNT1, BABAM2, BAG2, BAG6, BAZ1A, BCAP31, BCAS2,
BCLAF1, BCR, BID, BLVRB, BMP2K, BOLA2, BRD2, BRD4, BRD7, BRD8, BSG, BTAF1, BUB1, BUB1B, BUB3, BYSL, BZW1, BZW2, C1QBP, CA9, CACYBP, CAD, CALCOCO2, CALML3, CALML5,
CALR, CALU, CAMK1D, CAMK2D, CAMK2G, CAMKK2, CAND1, CANX, CAP1, CAPG, CAPN1, CAPN2, CAPNS1, CAPRIN1, CAPZA1, CAPZB, CARD10, CARD9, CARS1, CAT, CAVIN1, CBL, CBLB, CBR1, CBX3,
CCAR1, CCDC85C, CCM2L, CCN1, CCNB1, CCNC, CCNT1, CCT2, CCT3, CCT4, CCT5, CCT6A, CCT7, CCT8, CD2AP, CD44, CD46, CD59, CD81, CD9, CDC16, CDC20, CDC23, CDC27, CDC37,
CDC42, CDC42BPB, CDC42EP1, CDC5L, CDC73, CDIPT, CDK1, CDK19, CDK2, CDK3, CDK5, CDK9, CDKN2AIP, CDSN, CEPT1, CERS1, CETN1, CETN2, CETN3, CFL1, CFL2, CFTR, CHCHD3, CHD1L, CHD4,
CHD6, CHD8, CHEK1, CHERP, CHI3L1, CHLSN, CHMP2A, CHMP4B, CHTF18, CIP2A, CIRBP, CKAP4, CKAP5, CLASP1, CLCC1, CLDN3, CLGN, CLIC1, CLINT1, CLN6, CLPB, CLPP, CLPTM1, CLPX, CLTA,
CLTC, CLTCL1, CNBP, CNDP2, CNN2, CNOT1, CNOT10, CNOT11, CNOT12, CNOT3, COASY, COL8A1, COLGALT1, COMT, COPA, COPB1, COPB2, COPE, COPG1, COPG2, COPS5, COPZ1, CORO1B, CORO1C, CORO7,
COXFA4, CPNE1, CPSF2, CPSF3, CPSF6, CPSF7, CPT1A, CRKL, CS, CSDE1, CSE1L, CSK, CSNK1A1, CSNK2A1, CSNK2B, CSTB, CSTF1, CSTF3, CTNNA1, CTNND1, CTPS1, CTPS2, CTSD, CTSH, CTTN,
CUL1, CUL3, CUL4A, CUL4B, CWC15, CYB5R3, CYFIP1, CYFIP2, CYP51A1, CYRIA, CYRIB, DAGLB, DAPK3, DARS1, DAZAP1, DBN1, DCAF1, DCD, DCPH1, DCTN2, DDB1, DDOST, DDR1, DDX1, DDX17,
DDX18, DDX19A, DDX19B, DDX20, DDX21, DDX39A, DDX39B, DDX3X, DDX41, DDX42, DDX47, DDX5, DDX52, DDX6, DECR1, DEPDC7, DHCR24, DHCR7, DHRS7, DHRS7B, DHX15, DHX16, DHX29, DHX30, DHX9,
DIAPH1, DICER1, DIDO1, DIMT1, DLAT, DLD, DLST, DMAP1, DNAJA1, DNAJA2, DNAJA3, DNAJA4, DNAJB1, DNAJB11, DNAJB12, DNAJB6, DNAJC10, DNAJC13, DNAJC7, DNAJC9, DNM1, DNM1L, DNM2, DNM3, DNMT1,
DOCK5, DOCK8, DPM1, DPYSL2, DRG1, DSC1, DSG1, DSP, DST, DTD1, DTYMK, DUT, DYNC1H1, DYNC1I2, DYNC1LI1, DYNC1LI2, DYNLL1, EBNA1BP2, ECPAS, ECT2, EDC4, EEA1, EEF1A1, EEF1A2, EEF1B2,
EEF1D, EEF1E1, EEF1G, EEF2, EFTUD2, EGFR, EHD1, EHD4, EHMT1, EIF2B4, EIF2D, EIF2S1, EIF2S3, EIF3A, EIF3B, EIF3C, EIF3D, EIF3E, EIF3F, EIF3G, EIF3H, EIF3I, EIF3K, EIF3L, EIF4A1,
EIF4A2, EIF4A3, EIF4E, EIF4ENIF1, EIF4G1, EIF4G2, EIF4G3, EIF4H, EIF5B, ELAC2, ELAVL1, ELF2, ELMO2, ELOC, ELP1, EMD, EML4, ENAH, ENO1, EP400, EPB41L2, EPB41L3, EPHX1, EPPK1, EPRS1,
EPS15L1, EPS8L2, ERAL1, ERCC1, ERCC3, ERCC4, ERCC6L, ERGIC3, ERLIN1, ERLIN2, ERP44, ESD, ESYT1, ESYT2, ETF1, ETFA, ETV6, EWSR1, EXOC2, EXOC4, EXOC5, EXOC7, EXOSC10, EZR, F7,
FABP5, FAF1, FAF2, FAM120A, FANCD2, FANCI, FAR1, FARSB, FASN, FAT1, FBL, FBXO22, FBXO25, FBXO6, FBXW7, FBXW8, FDFT1, FEN1, FER, FERMT1, FERMT2, FERMT3, FHOD1, FIS1, FKBP1A,
FKBP4, FKBP5, FKBP8, FLG, FLG2, FLII, FLNA, FLNB, FLNC, FOXK1, FOXK2, FSCN1, FUBP1, FUBP3, FUS, G3BP1, G6PD, GAK, GALK1, GANAB, GAPDH, GARS1, GART, GATAD2A, GCDH,
GCN1, GDPD1, GEMIN4, GEMIN5, GEMIN6, GET4, GFPT1, GFPT2, GLRX3, GLUD1, GMFB, GMPS, GNA12, GNA13, GNAI2, GNAI3, GNAL, GNAO1, GNAS, GNAT3, GNB1L, GNB3, GNL3, GNPAT, GOLGA2,
GOLGA7, GOLGB1, GOT1, GP1BB, GPAT4, GPI, GPRC5A, GPS2, GRB2, GRK2, GRK3, GRWD1, GSDME, GSK3A, GSK3B, GSN, GSTK1, GSTM1, GSTM3, GSTP1, GTF2B, GTF2I, GTF3C1, GTF3C2, GTF3C3,
GTF3C4, GTF3C5, GTF3C6, GTPBP1, GULP1, GYS1, H1-0, H1-1, H1-10, H1-4, H1-5, H2AC19, H2AC6, H2BC13, H2BC17, H2BC9, H3-4, H3C2, H4C6, HACD3, HACL2, HADHA, HADHB, HARS1, HASPIN,
HAT1, HAUS7, HAX1, HBA2, HBE1, HBG1, HBG2, HBS1L, HBZ, HCLS1, HDAC1, HDAC2, HDAC6, HDHD5, HDLBP, HEATR1, HEATR3, HEBP1, HEBP2, HECTD1, HELLS, HIC2, HIGD1A, HIP1, HIP1R,
HIRA, HK2, HLA-A, HLA-B, HLA-C, HLTF, HM13, HMGA1, HMGB1, HMGB2, HNRNPA0, HNRNPA1, HNRNPA2B1, HNRNPA3, HNRNPAB, HNRNPC, HNRNPD, HNRNPDL, HNRNPF, HNRNPH1, HNRNPH2, HNRNPH3, HNRNPK, HNRNPL, HNRNPM,
HNRNPR, HNRNPU, HNRNPUL1, HNRNPUL2, HP, HP1BP3, HRNR, HSD17B10, HSD17B12, HSD17B4, HSP90AA1, HSP90AA2P, HSP90AA4P, HSP90AB1, HSP90AB2P, HSP90AB4P, HSP90B1, HSPA12A, HSPA1B, HSPA1L, HSPA4, HSPA4L, HSPA5, HSPA6, HSPA7,
HSPA8, HSPA9, HSPB1, HSPBP1, HSPD1, HSPE1, HSPH1, HTATSF1, HTRA1, HUWE1, HYOU1, IARS1, IDH1, IDH2, IDH3A, IDH3B, IDH3G, IDS, IFIH1, IFIT5, IGBP1, IGF2BP1, IGF2BP2, IGF2BP3, IGF2R,
IGHA1, IGHG1, IGHM, IGKV1-5, IGLC1, IKBIP, IKBKB, IKBKE, IKBKG, ILF2, ILF3, ILKAP, IMMT, IMPDH2, INPP4B, INPPL1, INTS1, INTS3, INTS6, INTS8, IPO13, IPO4, IPO5, IPO8, IPO9,
IQGAP1, IQGAP2, IQGAP3, IRAK1, IRS4, IST1, ITGA2, ITGA3, ITGA4, ITGA5, ITGA6, ITGB1, ITGB2, ITGB4, ITPK1, ITPR3, ITSN2, JUP, KANSL1, KARS1, KCTD12, KDELR2, KDM1A, KEAP1, KHDRBS1,
KHSRP, KIDINS220, KIF11, KIF21A, KIF2C, KIF4A, KIF5A, KIF5B, KIF5C, KLB, KLC1, KLHDC2, KNL1, KPNA1, KPNA2, KPNA3, KPNA4, KPNB1, KRR1, KRT1, KRT10, KRT13, KRT14, KRT15, KRT16,
KRT17, KRT18, KRT19, KRT2, KRT4, KRT5, KRT6A, KRT6B, KRT7, KRT73, KRT77, KRT78, KRT8, KRT80, KRT9, KTN1, KYNU, L1RE1, LAGE3, LAMB2, LANCL1, LARP1, LARP4B, LARS1, LAS1L,
LCP1, LDHA, LDHB, LENG9, LETM1, LGALS1, LGALS3BP, LGALS4, LIMA1, LIMS1, LMAN2, LMBR1, LMNA, LMNB1, LMO7, LONP1, LPCAT1, LPCAT2, LRPPRC, LRRC1, LRRC40, LRRC57, LRRC59, LRRC8C, LRRFIP1,
LRRFIP2, LRWD1, LSM3, LUC7L2, LUZP1, LYPLA1, LYPLA2, LYPLAL1, LYZ, LZTR1, M6PR, MACF1, MACROD1, MACROH2A1, MAD1L1, MAD2L1, MAGED1, MAGED2, MAGEE2, MAIP1, MAP1B, MAP2K4, MAP2K7, MAP3K11, MAP4,
MAP7, MAPK1, MAPK14, MAPK8, MAPKAP1, MAPRE1, MARCKSL1, MARK1, MARK2, MARK3, MARK4, MARS1, MAT2A, MATR3, MAX, MBD3, MBNL1, MCM2, MCM3, MCM4, MCM5, MCM6, MCM7, MDH2, MDN1,
MED12, MED12L, MED13, MED13L, MED14, MED15, MED16, MED17, MED20, MED23, MED24, MED25, MED26, MED27, MED29, MED4, MED8, MED9, MELK, MEMO1, MET, METTL18, MGME1, MICOS13, MIF,
MKLN1, MLEC, MLF2, MMS19, MOGS, MON2, MPP2, MPRIP, MRE11, MRPL19, MRPL43, MRPS22, MRPS23, MRPS34, MRTO4, MSH2, MSH3, MSH6, MSN, MTA1, MTA2, MTA3, MTDH, MTHFD1, MTHFD2,
MTREX, MTX1, MVP, MX1, MYBBP1A, MYC, MYH10, MYH11, MYH14, MYH9, MYL12A, MYL4, MYL6, MYL6B, MYO15B, MYO18A, MYO1A, MYO1B, MYO1C, MYO1D, MYO1E, MYO1F, MYO3B, MYO5C, MYO6,
MYO9A, MYO9B, NAA15, NAA38, NACA, NACC1, NAP1L1, NAP1L4, NAPA, NASP, NAT10, NBN, NCAPD2, NCAPD3, NCAPG, NCAPH, NCKAP1L, NCLN, NCOR1, NCSTN, NDC80, NDUFA2, NDUFA5, NDUFA8, NDUFS1,
NDUFS2, NDUFS3, NEK9, NELFB, NEXN, NF1, NFKB2, NFRKB, NHERF1, NHERF2, NIBAN1, NIBAN2, NIF3L1, NIP7, NIPBL, NIPSNAP1, NLRX1, NME1, NME2, NOMO1, NONO, NOP2, NOP56, NOP58, NPEPPS,
NPM1, NQO1, NQO2, NRDC, NRG1, NSDHL, NSF, NSUN2, NSUN5, NTPCR, NUAK1, NUCLEOLIN, NUDC, NUDT21, NUF2, NUMA1, NUP107, NUP133, NUP153, NUP155, NUP205, NUP210, NUP214, NUP50, NUP85,
NUP93, OAT, OGDH, OGDHL, OLA1, OPA1, OPLAH, ORC2, ORC3, OSBPL8, OSGEP, OTUB1, OTULINL, OXSR1, P4HA1, P4HB, PABPC1, PABPC3, PABPC4, PAFAH1B3, PAICS, PAK4, PARP1, PARVA, PARVB,
PAWR, PCBP1, PCBP2, PCK2, PCM1, PCMT1, PCNA, PCNT, PDCD10, PDCD2, PDCD6, PDCD6IP, PDHA1, PDHB, PDIA3, PDIA4, PDIA6, PDLIM7, PDPK1, PELO, PES1, PFDN2, PFDN5, PFKL, PFKM,
PFKP, PFN1, PGAM5, PGK1, PGM2, PGRMC1, PGRMC2, PHB1, PHB2, PHF5A, PHGDH, PI4KA, PICALM, PIGK, PIK3R2, PIKFYVE, PIM1, PIN1, PKLR, PKM, PKN1, PKN2, PLAA, PLCB3, PLEC,
PLIN3, PLK1, PLOD1, PLOD3, PLRG1, PLS1, PLS3, PLXNB2, PMVK, PNN, PNP, POLD1, POLDIP2, POLE, POLR1A, POLR1C, POLR2A, POLR2B, POLR2H, POLR3D, POLR3E, PPA1, PPA2, PPFIA1, PPIA,
PPID, PPIH, PPIL1, PPL, PPM1D, PPM1G, PPP1CA, PPP1CB, PPP1CC, PPP1R12A, PPP1R9B, PPP2CA, PPP2CB, PPP2R1A, PPP2R2A, PPP2R2D, PPP2R3A, PPP2R5C, PPP2R5E, PPP3CA, PPP5C, PPP6C, PPP6R1, PPP6R2, PPP6R3,
PPT1, PRCC, PRDX1, PRDX2, PRDX3, PRDX6, PRKAA1, PRKAA2, PRKAB1, PRKAB2, PRKACA, PRKACB, PRKAG1, PRKAG2, PRKAR2A, PRKCA, PRKCD, PRKCI, PRKCSH, PRKDC, PRMT1, PRMT5, PRP4K, PRPF19, PRPF3,
PRPF4, PRPF6, PRPF8, PRR4, PRRC1, PRRC2C, PRXL2A, PSMA1, PSMA2, PSMA3, PSMA4, PSMA5, PSMA6, PSMA7, PSMB1, PSMB2, PSMB3, PSMB4, PSMB5, PSMB6, PSMC1, PSMC2, PSMC3, PSMC4, PSMC5,
PSMC6, PSMD1, PSMD11, PSMD12, PSMD13, PSMD14, PSMD2, PSMD3, PSMD4, PSMD6, PSMD7, PSMD9, PSME3, PSME4, PSTPIP2, PTBP1, PTBP2, PTBP3, PTGES2, PTGES3, PTGFRN, PTK2B, PTOV1, PTPN1, PTPN11,
PTPN14, PTPN23, PUF60, PUM1, PURA, PURB, PUS1, PYCR1, PYCR2, PYGB, QARS, QKI, RAB10, RAB11A, RAB14, RAB1A, RAB1B, RAB21, RAB2A, RAB35, RAB4A, RAB5B, RAB5C, RAB6A, RAB7A,
RAB8A, RABL6, RAC1, RAC2, RACGAP1, RACK1, RAD18, RAD21, RAD23B, RAD50, RAF1, RAI14, RALB, RALY, RAN, RANBP1, RANBP2, RANBP9, RANGAP1, RAP1B, RAP2C, RARS1, RAVER1, RBBP4, RBBP5,
RBBP7, RBM14, RBM17, RBM3, RBM39, RBM4, RBM45, RBM7, RBMX, RCC2, RCN1, RCN2, RCOR1, RDH11, RDH13, RDX, RFC2, RFC3, RFC4, RFC5, RFX1, RFX5, RHBDD2, RHOC, RHOG,
RIF1, RNASEH2A, RNF130, RNF146, RNF17, RNF2, RNF32-DT, RNGTT, RNH1, RNPEP, ROCK2, RPA1, RPL10, RPL10A, RPL11, RPL12, RPL13, RPL13A, RPL14, RPL15, RPL17, RPL18, RPL18A, RPL19, RPL21,
RPL22, RPL23, RPL23A, RPL24, RPL26, RPL27, RPL27A, RPL28, RPL29, RPL3, RPL30, RPL31, RPL32, RPL35, RPL35A, RPL36, RPL37A, RPL38, RPL4, RPL5, RPL6, RPL7, RPL7A, RPL8, RPLP0,
RPLP1, RPLP2, RPN1, RPN2, RPP30, RPRD1B, RPS10, RPS11, RPS12, RPS13, RPS14, RPS15A, RPS16, RPS18, RPS19, RPS2, RPS20, RPS21, RPS23, RPS24, RPS25, RPS26, RPS27, RPS28, RPS29,
RPS3, RPS3A, RPS4X, RPS5, RPS6, RPS6KA1, RPS6KA2, RPS6KA3, RPS6KA4, RPS6KA6, RPS6KB2, RPS7, RPS8, RPS9, RPSA, RRBP1, RRM1, RSL1D1, RTCB, RTN4, RUVBL1, RUVBL2, RXRB, S100A11, S100A6,
S100A7, S100A8, S100A9, SACK1H, SACM1L, SAFB2, SAMHD1, SAR1B, SARNP, SARS1, SART1, SART3, SCAF8, SCAMP3, SCAP, SCCPDH, SCFD1, SCFD2, SCIN, SCO2, SCRIB, SCYL1, SCYL2, SDCBP, SDF2L1,
SDF4, SDHA, SDHB, SEC22B, SEC23A, SEC23B, SEC24C, SEC31A, SEC61A1, SEC61A2, SEC61B, SEC63, SEH1L, SENP3, SEPTIN11, SEPTIN2, SEPTIN7, SEPTIN9, SERBP1, SERPINA1, SERPINB12, SERPINB4, SERPINB5, SERPINB8, SERPINH1,
SETX, SF1, SF3A1, SF3A2, SF3A3, SF3B1, SF3B2, SF3B3, SF3B4, SFI1, SFPQ, SFXN3, SGPL1, SH3BP1, SHC1, SHCBP1, SHMT2, SHOC2, SHPRH, SHROOM3, SIK2, SIK3, SIN3A, SIRT7, SKP1,
SLC16A1, SLC1A5, SLC25A1, SLC25A10, SLC25A11, SLC25A12, SLC25A13, SLC25A19, SLC25A21, SLC25A22, SLC25A24, SLC25A3, SLC25A33, SLC25A4, SLC25A5, SLC25A6, SLC2A1, SLC39A7, SLC3A2, SLC7A5, SLIRP, SLIT2, SLK, SLX4, SLX4IP,
SMARCA4, SMARCA5, SMARCAD1, SMARCB1, SMARCC1, SMARCC2, SMARCD1, SMARCE1, SMC1A, SMC2, SMC3, SMC4, SMCHD1, SMN2, SMU1, SNAPC4, SND1, SNRNP200, SNRNP40, SNRNP70, SNRPA, SNRPA1, SNRPB, SNRPB2, SNRPD1,
SNRPD2, SNRPD3, SNRPE, SNRPF, SNU13, SNW1, SNX12, SNX2, SNX3, SNX4, SOS1, SOX2, SPAG5, SPECC1, SPECC1L, SPEN, SPR, SPTAN1, SPTBN1, SPTLC1, SPTLC2, SQOR, SQSTM1, SREK1, SRI,
SRM, SRP14, SRP19, SRP54, SRP68, SRP72, SRP9, SRPK1, SRPRA, SRPRB, SRRM1, SRSF1, SRSF10, SRSF2, SRSF3, SRSF4, SRSF6, SRSF7, SRSF9, SSBP1, SSR1, SSR3, SSR4, SSRP1, SSUH2,
STAB1, STAG2, STAT1, STAT2, STAT3, STAT5B, STAU1, STIP1, STK10, STK24, STK3, STK33, STK4, STMN1, STOM, STON2, STRAP, STT3A, STT3B, STUB1, STX3, STXBP2, SUB1, SUCLA2, SUCLG1,
SUGT1, SUMO1, SUMO2, SUMO3, SUN2, SUPT16H, SURF4, SVIL, SYK, SYMPK, SYNCRIP, SYNE1, SYNPO, TAF15, TAF5L, TAGLN2, TANC2, TANK, TAOK2, TARDBP, TARS1, TARS2, TBC1D15, TBCD, TBK1,
TBKBP1, TBL1XR1, TCERG1, TCP1, TECR, TF, TFAM, TFG, TFRC, TGM3, THAP1, THOC2, THRAP3, TIA1, TIAL1, TIMM13, TIMM23, TIMM44, TIMM50, TIMMDC1, TKT, TLN1, TLN2, TM9SF4, TMED10,
TMED2, TMED9, TMEM161A, TMEM33, TMEM43, TMOD3, TMPO, TMX1, TNFAIP2, TNFRSF1B, TNIK, TNK1, TNK2, TNPO1, TNPO2, TOMM22, TOMM34, TOMM40, TOMM70, TOP1, TOP2A, TOR1AIP1, TP53, TP53BP1, TPD52,
TPI1, TPM1, TPM2, TPP1, TPR, TPX2, TRADD, TRAF6, TRAFD1, TRAP1, TRAPPC3, TRIM21, TRIM25, TRIM28, TRIP12, TRIP13, TRMT112, TRMT1L, TRRAP, TRUB1, TSG101, TTC27, TTC9C, TTI1, TTLL12,
TTN, TUBA1A, TUBA1B, TUBA1C, TUBA3C, TUBA4A, TUBAL3, TUBB, TUBB1, TUBB2A, TUBB2B, TUBB3, TUBB4A, TUBB4B, TUBB6, TUBB8, TUBG1, TUBGCP2, TUBGCP3, TUBGCP4, TUFM, TWF1, TXN, TYMS, U2AF1,
U2AF2, U2SURP, UACA, UBA1, UBA5, UBA52, UBA7, UBAP2L, UBB, UBC, UBE2L3, UBE2M, UBE2N, UBE2O, UBE2S, UBE3A, UBE3C, UBL4A, UBL5, UBN1, UBR2, UBR5, UCHL5, UCK2, UGDH,
ULK3, UMPS, UNC45A, UPF1, UPF2, UQCRC2, USO1, USP10, USP15, USP24, USP39, USP44, USP49, USP7, UTP18, UTRN, VAC14, VAMP8, VARS1, VASP, VAT1, VAV2, VAV3, VCAM1, VCL,
VCP, VDAC1, VDAC2, VIM, VPS33A, VPS33B, VPS35, VPS36, VPS45, VPS4A, VPS4B, VPS51, VSNL1, VTA1, WASHC2C, WASHC3, WASHC4, WASHC5, WDR1, WDR18, WDR33, WDR36, WDR6, WDR77, WRNIP1,
XPO1, XPO4, XPO5, XPO7, XPOT, XRCC4, XRCC5, XRCC6, XRN1, XRN2, YARS1, YARS2, YBEY, YBX1, YBX3, YEATS4, YES1, YLPM1, YME1L1, YTHDF2, YWHAB, YWHAE, YWHAG, YWHAQ, YWHAZ,
ZBTB7C, ZC3HC1, ZCCHC3, ZMPSTE24, ZNF121, ZNF281, ZNF326, ZNF638, ZNFX1, ZWILCH, ZYX
